# cAMP catabolic process

Organism: Caenorhabditis elegans
Source: Gene Ontology annotations
Aspect: biological process
Evidence codes: ISS sequence or structural similarity

The chemical reactions and pathways resulting in the breakdown of the nucleotide cAMP (cyclic AMP, adenosine 3',5'-cyclophosphate).

Genes annotated directly (1):
- pde-4 (Phosphodiesterase;putative 3',5'-cyclic-AMP phosphodiesterase pde-4): involved in, ISS PMID:16624912

Identifier: GO:0006198
Synonyms: 3',5' cAMP catabolic process; 3',5' cAMP catabolism; 3',5'-cAMP catabolic process; 3',5'-cAMP catabolism; adenosine 3',5'-cyclophosphate catabolic process; adenosine 3',5'-cyclophosphate catabolism
Parent terms: is a purine ribonucleotide catabolic process; is a cyclic nucleotide catabolic process; is a cAMP metabolic process
